# Nijmegen breakage syndrome ORPHA:647

Organism: Homo sapiens
Source: Enrichr library Orphanet Augmented 2021
Set type: genes associated with a disease
Resource: http://www.orphadata.org/

Genes (101):
ACAP2, ACTR2, ACTR3, ALG10, AP3B1, ATF1, ATG3, ATR, BAZ1A, BLTP3B, BLZF1, BNIP2, BRCA2, C3orf38, CAPZA1, CD58, CDC73, CEP135, CHD1, CHUK, CMTR2, CRNKL1, CUL2, CWC22, DCPH1,
DCUN1D1, DDX59, DNAJB14, ERGIC2, FAM91A1, FANCM, FOXN2, FPGT, GABPA, GTF2H1, LTN1, LYSMD3, MARCHF7, METTL4, MIS18BP1, MOB1A, MTMR6, MYNN, NBN, NEDD1, NOC3L, NRAS, NSMAF, NSUN3, NUDCD1,
NXT2, OSBPL8, OSGIN2, OTUD6B, PDCD10, PGGT1B, PLEKHF2, POT1, PRPF18, PRPF40A, PTBP3, RB1, RBM27, RECQL, RIPK2, RP2, RPAP3, RRM2B, SCYL2, SENP1, SLC25A32, SNX16, SOCS4, SP3, SPOPL,
SRBD1, SRFBP1, TAF1B, TAF2, TANK, TBK1, TENT2, TGS1, TMX1, TOPORS, TXNDC9, UBA6, UHMK1, UTP23, VRK2, WAPL, WASHC4, WASHC5, WDR36, XRCC4, ZBTB6, ZNF267, ZNF654, ZNF845, ZNF92,
ZUP1
